# tRNA N2-guanine methylation (GO:0002940)

Organism: Homo sapiens
Source: miEAA, GO Annotations indirect mature

microRNAs (67):
- hsa-let-7b-5p
- hsa-miR-125b-5p
- hsa-miR-1277-5p
- hsa-miR-128-3p
- hsa-miR-130a-5p
- hsa-miR-141-3p
- hsa-miR-155-5p
- hsa-miR-16-5p
- hsa-miR-200a-3p
- hsa-miR-2110
- hsa-miR-2355-5p
- hsa-miR-23a-3p
- hsa-miR-23b-3p
- hsa-miR-23c
- hsa-miR-296-3p
- hsa-miR-3065-5p
- hsa-miR-3119
- hsa-miR-3150a-3p
- hsa-miR-3185
- hsa-miR-329-3p
- hsa-miR-3613-3p
- hsa-miR-362-3p
- hsa-miR-3670
- hsa-miR-369-3p
- hsa-miR-371b-5p
- hsa-miR-373-5p
- hsa-miR-374a-5p
- hsa-miR-374b-5p
- hsa-miR-377-5p
- hsa-miR-383-5p
- hsa-miR-3924
- hsa-miR-3941
- hsa-miR-410-3p
- hsa-miR-4261
- hsa-miR-4438
- hsa-miR-4445-3p
- hsa-miR-4450
- hsa-miR-4470
- hsa-miR-450a-2-3p
- hsa-miR-4523
- hsa-miR-5011-5p
- hsa-miR-539-5p
- hsa-miR-548al
- hsa-miR-5584-5p
- hsa-miR-5692b
- hsa-miR-5692c
- hsa-miR-5694
- hsa-miR-603
- hsa-miR-6086
- hsa-miR-615-3p
- hsa-miR-616-3p
- hsa-miR-616-5p
- hsa-miR-627-3p
- hsa-miR-655-5p
- hsa-miR-665
- hsa-miR-6750-5p
- hsa-miR-6763-5p
- hsa-miR-6810-5p
- hsa-miR-6822-5p
- hsa-miR-6857-5p
- hsa-miR-7151-3p
- hsa-miR-7159-5p
- hsa-miR-8485
- hsa-miR-873-5p
- hsa-miR-92a-1-5p
- hsa-miR-93-3p
- hsa-miR-9500
